Transcription factor: USF3 (upstream transcription factor family member 3)
Species: Homo sapiens
Database: ChEA3 tissue library, osteoblast
Content: genes co-expressed with the factor in samples of this tissue

Co-expressed genes (300):
PHC3, MYO9A, TDRD3, ZYG11B, INO80D, KMT2C, ASH1L, VCPIP1, ZNF264, RBMS3, RC3H1, ATG2B, MBD5, TULP4, BLTP1, DMXL1, TAOK1, USP34, ERCC6L2, DENND4C, SBF2, ADGB, ZNF652, SETX, STXBP5,
ZBTB41, VPS13D, DDHD1, USP9X, CEP350, ZNF148, UTRN, RLIM, PTPN14, USP24, ARHGAP12, UBR5, WDR7, SBNO1, HERC1, DENND4A, TTC3, PYGO1, FER, MGA, SHPRH, NCOA2, DNAJC13, WDFY3, SLC16A7,
EBF1, SATB2, ZBED6, ERBIN, DDX6, HECTD1, ZNF407, ANKRD12, BIRC6, DMXL2, KDM5A, ZBTB20, PIAS2, RANBP2, LRIG2, CAMK2D, ELK4, BRD10, ATMIN, ZNF708, KCTD18, VPS13C, TMX2P1, RIMKLBP2, EEA1,
RAP2A, BRAF, RO60, XRN1, VPS13B, ZC3H11A, ZMYM4, FRS2, BRWD1, ALMS1, FBXL4, USP32, LNPEP, SNX13, TRPM7, ACAP2, ARIH1, HIPK3, TNKS, ATL3, SLC30A7, AKAP9, ZBTB37, CPLANE1, ZNF808,
RNF169, ANKIB1, MED13, ZNF844, FOXP1, PURA, KIF13A, RICTOR, FBXO25, LRBA, DENND1B, TNRC6B, ARFGEF1, MIB1, UBR2, ZNF292, KMT2E, PIK3C2A, TRAPPC8, ZNF91, ZFX, RP11-792A8.3, RB1CC1, LRRC58, KANSL1L,
HUWE1, EFCAB6, KIAA0825, DST, AC096949.1, UBE4B, FAM151B, SPG11, MKLN1, PCM1, TENT2, SKIC3, GDAP2, ZNF780B, ARID2, ZNF221, RP11-1264N5.1, DENND2C, CACUL1, STXBP4, CSDE1, NBAS, BAZ2B, HAPSTR1, HMBOX1,
CCDC171, KIF27, FAT1, SLFN5, ATP5PDP4, NOTCH2NLA, MIER1, REST, HOOK3, STRN, ZNF236, UBE4A, PRDM5, PIKFYVE, ZNF638, ZFYVE9, FBXL20, TCP11L2, ANKRD44, NOTCH2, CBLB, LIN7C, EXOC4, INSR, PCDH18,
FMO5, ZNF426, TPP2, BTBD9, TRIM33, ANKRD36, RP11-274B21.1, LMTK2, DSE, BICC1, DYNC2H1, GPC6, POU2F1, OSBPL8, MAP1A, TBC1D5, PHF3, CYP46A1, PAN3, ZNF252P, MYCBP2, TOGARAM1, WASHC4, TRIP11, CHIC1,
TRPS1, AGO3, TBL1XR1, GPATCH2, CEP162, ZNF587B, CEP85L, ZNF570, PDP1, PLEKHM3, ATM, ZNF644, SLC39A9, HECA, APC, N4BP2, THUMPD1, TTC34, JMJD1C, ZSCAN20, ZXDA, LCA5, SLC4A7, RAB11FIP2, DSEL,
PPP3CA, MACF1, ANGEL2, AAK1, PSMD10P1, CRYBG3, VNN3P, GCSAML, TOR1AIP2, ANKRD26, ANKRD36C, RASAL2, MYO1E, CLEC4E, ARHGEF12, SOX4, TASOR, SMG1, RP11-484L7.2, ANKRD36B, AC000367.1, ESR1, ICA1L, LRP2BP, FRRS1,
SYNE1, ZNF490, MLH3, AC013264.1, PTEN, RESF1, ACADSB, ZNF573, ATRX, GAN, NNT, MAP3K2, SNTB1, ATP9A, EPC1, BIVM-ERCC5, ZNF765, ZNF805, HSPD1P11, NF1, APPL1, BLTP3B, TIGD1, KLHL11, SNX30,
RBM12B, ZNF268, RUFY2, POFUT3, ZFP30, TECRL, LCLAT1, CYP20A1, ATG14, RP11-16E23.4, ZZZ3, RP3-509L4.3, ZNF417, CSNK1A1, CATSPERT, RP11-454F8.2, SETD7, TET2, NBEAL1, ZNF557, DNM1P47, ZNF717, BTBD7, FNIP1, CARMIL1
